# protein localization to cytoplasmic stress granule

Organism: Mus musculus
Source: Gene Ontology annotations
Aspect: biological process
Evidence codes: IEA electronic annotation; ISO sequence orthology

A process in which a protein is transported to, or maintained in, a location within a cytoplasmic stress granule.

Genes annotated directly (3):
- Dhx9 (DExH-box helicase 9): involved in, ISO
- Pak1 (p21 (RAC1) activated kinase 1): involved in, ISO
- Ddx3x (DEAD box helicase 3, X-linked): involved in, ISO

Genes annotated directly: involved in, IEA; ISO (5):
Dcp1a, Ddx1, Ssb, Tia1, Ybx1

Identifier: GO:1903608
Synonyms: protein localisation in cytoplasmic stress granule; protein localisation to cytoplasmic stress granule; protein localization in cytoplasmic stress granule
Parent terms: is a protein localization to organelle
